negative regulation of retinoic acid receptor signaling pathway
Homo sapiens, Harmonizome dataset GO Biological Process Annotations

Any process that stops, prevents, or reduces the frequency, rate or extent of retinoic acid receptor signaling pathway activity. (Gene Ontology, GO_0048387)

Link: http://amigo.geneontology.org/amigo/term/GO:0048387
Set type: biological process
Association: gene-biological process associations from curated gene annotations
Measurement: association by literature curation

Genes (18):
ASXL1 CALR CNOT1 CYP26A1 CYP26B1 CYP26C1 DHRS3 EZH2 PRAME PRAMEF1 PRAMEF15 PRAMEF16 PRAMEF17 PRAMEF2 PRAMEF22 PRAMEF6 TGIF1 ZNF536
